microRNA set: Lymphoma primary effusion
Species: Homo sapiens
Database: miEAA, MNDR precursor

microRNAs (419):
hsa-mir-200a, hsa-mir-1471, hsa-mir-378i, hsa-mir-337, hsa-mir-23b, hsa-mir-493, hsa-mir-619, hsa-mir-499a, hsa-mir-141, hsa-mir-518c, hsa-mir-655, hsa-mir-200b, hsa-mir-409, hsa-mir-885, hsa-mir-223, hsa-mir-32, hsa-mir-208b, hsa-mir-520a, hsa-mir-503, hsa-mir-500a, hsa-mir-591, hsa-mir-628, hsa-mir-190b, hsa-mir-1245a, hsa-mir-532,
hsa-mir-484, hsa-mir-545, hsa-mir-302f, hsa-mir-330, hsa-mir-1245b, hsa-mir-589, hsa-mir-450b, hsa-mir-135b, hsa-mir-302c, hsa-mir-383, hsa-mir-381, hsa-mir-433, hsa-mir-29c, hsa-mir-206, hsa-mir-4306, hsa-mir-193b, hsa-mir-572, hsa-mir-548b, hsa-mir-637, hsa-mir-621, hsa-mir-199b, hsa-mir-527, hsa-mir-596, hsa-mir-675, hsa-mir-659,
hsa-mir-582, hsa-mir-498, hsa-mir-1247, hsa-mir-1273c, hsa-mir-519b, hsa-mir-636, hsa-mir-448, hsa-mir-300, hsa-mir-376c, hsa-mir-595, hsa-mir-211, hsa-let-7i, hsa-mir-502, hsa-mir-17, hsa-mir-1180, hsa-mir-144, hsa-mir-1303, hsa-mir-488, hsa-mir-522, hsa-mir-611, hsa-mir-671, hsa-mir-1229, hsa-mir-449c, hsa-mir-190a, hsa-mir-134,
hsa-mir-1469, hsa-mir-338, hsa-mir-302d, hsa-mir-20a, hsa-mir-424, hsa-mir-298, hsa-mir-216a, hsa-mir-600, hsa-mir-661, hsa-mir-520e, hsa-mir-95, hsa-mir-10b, hsa-mir-499b, hsa-mir-583, hsa-mir-1296, hsa-mir-202, hsa-mir-598, hsa-mir-191, hsa-mir-151b, hsa-mir-650, hsa-mir-30e, hsa-mir-140, hsa-mir-30b, hsa-mir-635, hsa-mir-517c,
hsa-mir-208a, hsa-mir-197, hsa-mir-18b, hsa-let-7g, hsa-mir-933, hsa-mir-325, hsa-mir-373, hsa-mir-571, hsa-mir-33a, hsa-mir-1256, hsa-let-7a-3, hsa-mir-490, hsa-mir-1234, hsa-mir-146b, hsa-mir-551a, hsa-mir-451b, hsa-mir-151a, hsa-mir-10a, hsa-mir-505, hsa-mir-557, hsa-mir-147a, hsa-mir-520c, hsa-mir-632, hsa-mir-212, hsa-mir-372,
hsa-mir-652, hsa-mir-1231, hsa-mir-107, hsa-mir-320a, hsa-mir-744, hsa-let-7a-2, hsa-mir-624, hsa-mir-149, hsa-mir-339, hsa-mir-98, hsa-mir-542, hsa-mir-143, hsa-mir-28, hsa-mir-3163, hsa-mir-630, hsa-mir-654, hsa-mir-492, hsa-mir-1236, hsa-mir-127, hsa-mir-483, hsa-mir-1266, hsa-mir-216b, hsa-mir-205, hsa-mir-622, hsa-mir-523,
hsa-mir-382, hsa-mir-660, hsa-mir-215, hsa-mir-374a, hsa-mir-942, hsa-mir-524, hsa-mir-539, hsa-mir-378e, hsa-mir-1827, hsa-mir-362, hsa-mir-369, hsa-mir-27b, hsa-mir-132, hsa-mir-520f, hsa-mir-1275, hsa-mir-452, hsa-mir-200c, hsa-mir-569, hsa-mir-544a, hsa-mir-455, hsa-mir-614, hsa-mir-96, hsa-mir-769, hsa-mir-449b, hsa-mir-429,
hsa-mir-100, hsa-mir-1246, hsa-mir-1181, hsa-mir-185, hsa-mir-718, hsa-mir-33b, hsa-mir-657, hsa-mir-758, hsa-mir-2861, hsa-mir-510, hsa-mir-570, hsa-mir-625, hsa-mir-147b, hsa-mir-633, hsa-mir-302b, hsa-mir-145, hsa-mir-3196, hsa-mir-567, hsa-let-7b, hsa-mir-21, hsa-mir-204, hsa-mir-410, hsa-mir-518f, hsa-mir-26b, hsa-mir-379,
hsa-mir-210, hsa-mir-590, hsa-mir-548c, hsa-mir-150, hsa-mir-3940, hsa-mir-15b, hsa-mir-378a, hsa-let-7e, hsa-mir-30a, hsa-mir-324, hsa-mir-513c, hsa-mir-342, hsa-mir-23a, hsa-mir-617, hsa-mir-494, hsa-mir-648, hsa-mir-188, hsa-mir-517a, hsa-mir-31, hsa-mir-323a, hsa-mir-125a, hsa-mir-126, hsa-mir-34c, hsa-mir-186, hsa-mir-629,
hsa-mir-519c, hsa-mir-301a, hsa-mir-574, hsa-mir-1297, hsa-mir-3148, hsa-mir-1271, hsa-mir-519e, hsa-mir-513b, hsa-mir-365b, hsa-mir-544b, hsa-mir-19a, hsa-mir-374b, hsa-mir-938, hsa-mir-181c, hsa-mir-217, hsa-mir-106b, hsa-mir-423, hsa-mir-1299, hsa-mir-192, hsa-mir-577, hsa-mir-602, hsa-mir-411, hsa-mir-766, hsa-mir-133b, hsa-mir-641,
hsa-mir-922, hsa-mir-195, hsa-mir-765, hsa-mir-592, hsa-mir-214, hsa-mir-449a, hsa-mir-487b, hsa-mir-525, hsa-mir-495, hsa-mir-187, hsa-mir-136, hsa-mir-139, hsa-mir-99b, hsa-mir-371a, hsa-mir-552, hsa-mir-1183, hsa-mir-345, hsa-mir-25, hsa-mir-500b, hsa-mir-146a, hsa-mir-668, hsa-mir-148b, hsa-mir-142, hsa-let-7f-2, hsa-mir-760,
hsa-mir-642a, hsa-mir-222, hsa-mir-302e, hsa-mir-18a, hsa-mir-520g, hsa-mir-3151, hsa-mir-487a, hsa-mir-320e, hsa-mir-99a, hsa-mir-1915, hsa-mir-647, hsa-mir-616, hsa-mir-106a, hsa-mir-431, hsa-mir-518b, hsa-mir-376b, hsa-mir-422a, hsa-mir-22, hsa-let-7d, hsa-mir-564, hsa-mir-1301, hsa-mir-299, hsa-mir-599, hsa-mir-93, hsa-mir-367,
hsa-mir-662, hsa-mir-638, hsa-mir-575, hsa-mir-1909, hsa-mir-2355, hsa-mir-297, hsa-mir-501, hsa-mir-608, hsa-mir-504, hsa-mir-451a, hsa-mir-506, hsa-mir-642b, hsa-mir-519d, hsa-mir-152, hsa-mir-658, hsa-mir-1202, hsa-mir-520d, hsa-mir-1286, hsa-mir-130b, hsa-mir-92b, hsa-mir-935, hsa-mir-182, hsa-mir-378c, hsa-mir-181d, hsa-mir-328,
hsa-mir-432, hsa-mir-497, hsa-mir-301b, hsa-mir-365a, hsa-mir-30d, hsa-mir-593, hsa-mir-1224, hsa-mir-196b, hsa-mir-612, hsa-mir-361, hsa-mir-518e, hsa-mir-603, hsa-mir-1249, hsa-mir-296, hsa-mir-646, hsa-mir-378h, hsa-mir-155, hsa-mir-489, hsa-mir-1179, hsa-let-7f-1, hsa-mir-708, hsa-mir-384, hsa-mir-561, hsa-mir-378g, hsa-mir-2110,
hsa-mir-640, hsa-mir-1287, hsa-mir-331, hsa-mir-874, hsa-mir-511, hsa-mir-323b, hsa-mir-193a, hsa-mir-873, hsa-mir-184, hsa-mir-421, hsa-mir-137, hsa-mir-615, hsa-mir-148a, hsa-mir-363, hsa-mir-711, hsa-mir-526b, hsa-mir-610, hsa-mir-1322, hsa-mir-1260a, hsa-mir-1258, hsa-mir-601, hsa-mir-663a, hsa-mir-767, hsa-mir-335, hsa-mir-370,
hsa-mir-1228, hsa-mir-1227, hsa-mir-605, hsa-mir-340, hsa-mir-3186, hsa-mir-485, hsa-mir-378b, hsa-mir-326, hsa-let-7a-1, hsa-mir-27a, hsa-mir-122, hsa-mir-378f, hsa-mir-1305, hsa-mir-29a, hsa-mir-1293, hsa-mir-425, hsa-mir-1323, hsa-mir-346, hsa-mir-1207, hsa-mir-34b, hsa-mir-944, hsa-mir-130a, hsa-mir-627, hsa-mir-584, hsa-mir-663b,
hsa-mir-154, hsa-mir-20b, hsa-mir-15a, hsa-mir-377, hsa-mir-224, hsa-mir-302a, hsa-mir-508, hsa-mir-491, hsa-mir-507, hsa-mir-34a, hsa-mir-4257, hsa-mir-520b, hsa-mir-198, hsa-mir-183, hsa-mir-520h, hsa-let-7c, hsa-mir-454, hsa-mir-1290, hsa-mir-221
